ZNF654 (zinc finger protein 654)
Homo sapiens, ChEA3 tissue library, cervix

Content: genes co-expressed with the factor in samples of this tissue

Co-expressed genes (300):
MB21D2, DCUN1D1, SH3YL1, XIAP, BCAP29, SEC22A, TBC1D23, INHBA, FOXN2, FYTTD1, PDCD1LG2, STRN3, ABHD13, QKI, IFT57, MOB3B, PLEKHF2, RASSF6, UBA6, CA2, ABI1, RASA2, MREG, MARCHF7, DSE,
KLHL28, ELOVL7, LIG4, CYRIB, CALM2, BTBD7, CHMP2B, TXNDC9, CLDND1, STAM2, MORC3, UBXN2A, RAB22A, AREG, SKIL, MTSS1, DTD2, BLZF1, UGCG, VPS4B, GPBP1, SCFD1, SELENOT, PEX2, INIP,
SNX6, TOPORS, B3GNT5, LACC1, ACTR3, ATP13A3, ELAVL2, GSKIP, SOCS4, DICER1, PPIG, RAB21, TOR1AIP1, ADAM19, SNX16, ZNF329, COMMD2, CXCL3, MTMR6, DUSP6, CGGBP1, GALNT3, SMIM30, SQOR, RABL3,
C1GALT1, ZNF542P, TMEM17, ATP6V1D, CASP3, CXCL1, SRP54, STX7, RAC2, DNAJB14, RNF138, CAPZA2, CD2AP, ZNF518B, SORL1, ZNF93, BMAL2, KLF7, DCPH1, ACTR10, PSMC6, ZNF92, PRKAG2, BIRC2, BAZ1A,
FRMD4B, GBP3, SLFN13, TEX30, NRCAM, BMP2K, FAM177A1, CCDC186, ITCH, SYPL1, ARL5B, XRN2, TMCC3, SENP7, IRAK4, PTPN12, CTCFL, RAP2B, SCOC, ARFIP1, NAA30, TMEM255B, UBE2D3, ARPC5, KLF6,
CNTN1, LYSMD3, VEZT, PTBP3, ANAPC13, TMEM170A, EXOC5, ANXA1, RMI1, CAPZA1, LRRC8C, LYPLA1, DUSP10, UBE2W, RNF144B, SDR42E1, FGF5, TAF13, MRPL50, ARL4C, CD40, CCDC82, ZNF772, RPSAP52, ZBED2,
FAM3C, RALB, GJB2, NIPAL1, UTP23, SPCS3, FGD6, TNFAIP3, TFPI2, CDC42, APAF1, BNC1, INSYN2B, SCYL2, RP11-402P6.12, OCLN, INPP4B, NET1, MMP1, CYP2J2, PPP2R3A, CWF19L2, PIK3CB, RPE, RNF6,
EMB, STK17B, IL1A, PALM2AKAP2, ARL6, CLDN12, ZC3H12C, HYCC1, RPL7AP28, BTBD10, NUP54, PCNPP3, RLIG1, MBOAT2, PLSCR1, MBIP, TBX18, STEAP1B, FAM135A, ADGRF4, SERPINB2, TGFA, CCBE1, MANEA, CRNKL1,
NEDD1, GOLT1B, CD274, RAB38, BEX1, CDH3, SGO2, PPP4R4, DPM1, CNIH1, ZNF85, DCBLD2, ZNF24, COL22A1, ZNF670, MED21, XDH, CDC50B, PIK3CA, PI4K2B, THBD, GNAQ, GPR180, EVA1A, ZMYM5,
PTPN2, ITGB6, N4BP1, PPP1R14C, IRF6, MAP3K2, SKAP2, FAR2, ARL13B, MOB1A, GPR87, SPRED1, VEGFC, LAMP2, LAMC2, EDARADD, PAFAH1B2, RBM46, TMX1, FCF1, IFIT5, SUMO1, RPS26P4, ARHGAP29, ALCAM,
RP11-478C6.6, CGB8, SERPINB7, RPL41P2, MAJIN, C1orf74, LAMA3, EPS15, PDCD10, ARB2BP, PPIL4, MLF1, WDR20, CTSC, RSPO4, EFNB2, FRYL, PTAFR, FUT8, STEAP2, AKT3, FLRT2, CYP24A1, FASTKD2, SMC5,
ZNF878, SELENOW, KCNQ5, OR2W3, CAV2, PSMA6, GNAI3, C14orf39, HMGB1, PAPOLG, NIPSNAP3A, STYX, SLX4IP, C18orf54, BNIP3P17, STEAP1, RBBP9, ADGRF1, MOB4, RBM11, WIF1, APCDD1L, ACER3, RBBP8, PARP11
